Disease: Hypertensive Nephrosclerosis
Species: Rattus norvegicus
Database: Rat Genome Database disease ontology annotations
Description: Fibrosis of the kidney caused by chronic hypertension.
Identifier: DOID:9002721
Synonyms: HTNS
Parent terms: is a nephrosclerosis
Evidence codes: IMP mutant phenotype; ISO sequence orthology

Genes annotated directly (3):
- Ace (angiotensin I converting enzyme): severity, ISO PMID:21346373 | treatment, IMP PMID:10580398
- Ace2 (angiotensin converting enzyme 2): severity, ISO PMID:21346373
- Mir214 (microRNA 214): ISO PMID:30049682
